Osteolysis
Homo sapiens, DisGeNET, curated associations

UMLS: C4721411
Class: Pathologic Function

Associated genes (7):
- ANTXR2 (ANTXR cell adhesion molecule 2): score 0.40; CTD; 1 papers
- IBSP (integrin binding sialoprotein): score 0.30; CTD; 1 papers
- TNFRSF11B (TNF receptor superfamily member 11b): score 0.30; CTD; 1 papers
- PTHLH (parathyroid hormone like hormone): score 0.30; CTD; 1 papers
- SPP1 (secreted phosphoprotein 1): score 0.30; CTD; 1 papers
- TNF (tumor necrosis factor): score 0.30; CTD; 1 papers
- TNFSF11 (TNF superfamily member 11): score 0.30; CTD; 1 papers
